NONMMUG000360
Mus musculus, miEAA, NPInter mature

microRNAs (9):
- mmu-miR-200c-3p
- mmu-miR-320-3p
- mmu-miR-362-5p
- mmu-miR-429-3p
- mmu-miR-500-3p
- mmu-miR-543-3p
- mmu-miR-6383
- mmu-miR-7b-5p
- mmu-miR-882
